# TOB1

Organism: Homo sapiens
Source: Enrichr library BioPlex 2017
Set type: proteins that physically interact with the named protein or belong to its complex
Resource: http://bioplex.hms.harvard.edu/

Genes (15):
- ATE1 (arginyltransferase 1)
- CNOT1 (CCR4-NOT transcription complex subunit 1)
- CNOT10 (CCR4-NOT transcription complex subunit 10)
- CNOT11 (CCR4-NOT transcription complex subunit 11)
- CNOT12 (CCR4-NOT transcription complex subunit 12)
- CNOT2 (CCR4-NOT transcription complex subunit 2)
- CNOT3 (CCR4-NOT transcription complex subunit 3)
- CNOT6 (CCR4-NOT transcription complex subunit 6)
- CNOT6L (CCR4-NOT transcription complex subunit 6 like)
- CNOT7 (CCR4-NOT transcription complex subunit 7)
- CNOT8 (CCR4-NOT transcription complex subunit 8)
- CNOT9 (CCR4-NOT transcription complex subunit 9)
- FHL2 (four and a half LIM domains 2)
- OBI1 (ORC ubiquitin ligase 1)
- RAVER1 (ribonucleoprotein, PTB binding 1)
